# regulation of microglial cell migration

Organism: Homo sapiens
Source: Gene Ontology annotations
Aspect: biological process
Evidence codes: IEA electronic annotation; ISS sequence or structural similarity; TAS traceable author statement

Any process that modulates the frequency, rate or extent of microglial cell migration.

Genes annotated directly (2):
- P2RY12 (purinergic receptor P2Y12): involved in, ISS; IEA
- CX3CR1 (C-X3-C motif chemokine receptor 1): involved in, TAS (happens during fractalkine production) PMID:24352739

Further genes annotated to more specific terms (6):
TREM2, CCL3, P2RX4, STAP1, CX3CL1, CSF1

Identifier: GO:1904139
Parent terms: is a regulation of glial cell migration; is a regulation of macrophage migration
Regulates: regulates microglial cell migration
Child terms with annotated genes: negative regulation of microglial cell migration (1); positive regulation of microglial cell migration (6)
